# PDIK1L (PDLIM1 interacting kinase 1 like)

Organism: Homo sapiens
Source: KEA3, STRING.bind library
Content: physical partners from STRING

Interacting proteins (12):
BOLA2B, RB1CC1, PRKDC, ATG13, A1BG-AS1, STK40, PASK, SMG1, NIM1K, ATG101, BOLA2, MTOR
